Organism: Xenopus laevis
Source: Gene Ontology annotations
Aspect: molecular function
Evidence codes: IEA electronic annotation

Genes annotated directly: enables, IEA (8):
- cltc.L
- cltc.S
- cltcl1.L
- cltcl1.S
- nsg1.L (neuronal vesicle trafficking associated 1 L homeolog)
- nsg1.S (neuronal vesicle trafficking associated 1 S homeolog)
- nsg2.L (neuronal vesicle trafficking associated 2 L homeolog)
- nsg2.S (neuronal vesicle trafficking associated 2 S homeolog)

GO term: clathrin light chain binding
Binding to a clathrin light chain.
Identifier: GO:0032051
Parent terms: is a clathrin binding
